# abdominal aorta

Organism: Mus musculus
Source: Alliance of Genome Resources curated wild-type expression
Aspect: anatomical structure

Genes expressed here (8):
- Dll4 (delta like canonical Notch ligand 4): (TS23, knock-in reporter) PMID:15923152
- Gja5 (gap junction protein, alpha 5): (TS22, RNA in situ) PMID:7771689
- Hey2 (hairy/enhancer-of-split related with YRPW motif 2): (TS25, RNA in situ) PMID:10415358
- Heyl (hairy/enhancer-of-split related with YRPW motif-like): (TS25, RNA in situ) PMID:11044625
- Ptger4 (prostaglandin E receptor 4 (subtype EP4)): (TS28, RT-PCR) PMID:22342504
- Tnfrsf11b (tumor necrosis factor receptor superfamily, member 11b (osteoprotegerin)): (TS23, RNA in situ) PMID:9108485
- Trpv1 (transient receptor potential cation channel, subfamily V, member 1): (TS28, immunohistochemistry) PMID:16142452; (TS27, immunohistochemistry) PMID:16142452
- Vasn (vasorin): (TS28, RNA in situ) PMID:15247411

Identifier: EMAPA:17856
Parent terms: part of dorsal aorta; part of descending aorta
